CD27 receptor binding
Homo sapiens, Gene Ontology annotations

Binding to a CD27, a receptor found on the surface of T cells and some B cells and NK cells.

Identifier: GO:0005175
Parent terms: is a tumor necrosis factor receptor superfamily binding
Aspect: molecular function
Evidence codes: IEA electronic annotation; IPI physical interaction

Genes annotated directly (1):
- SIVA1 (SIVA1 apoptosis inducing factor): enables, IPI with CD27 PMID:16683188; IPI with CD27 PMID:9177220; IEA
